Organism: Mus musculus
Source: miEAA, KEGG mature

microRNAs (231):
mmu-let-7b-5p, mmu-let-7e-5p, mmu-miR-101a-3p, mmu-miR-101b-3p, mmu-miR-103-3p, mmu-miR-105, mmu-miR-106a-5p, mmu-miR-106b-5p, mmu-miR-107-3p, mmu-miR-1187, mmu-miR-1192, mmu-miR-1195, mmu-miR-1198-5p, mmu-miR-1199-5p, mmu-miR-122-5p, mmu-miR-124-3p, mmu-miR-125a-5p, mmu-miR-125b-5p, mmu-miR-126a-3p, mmu-miR-126a-5p, mmu-miR-129-1-3p, mmu-miR-129-2-3p, mmu-miR-129-5p, mmu-miR-136-5p, mmu-miR-138-5p,
mmu-miR-140-5p, mmu-miR-141-3p, mmu-miR-142a-5p, mmu-miR-143-3p, mmu-miR-144-3p, mmu-miR-145a-5p, mmu-miR-146a-3p, mmu-miR-146a-5p, mmu-miR-146b-5p, mmu-miR-148a-3p, mmu-miR-149-5p, mmu-miR-150-5p, mmu-miR-152-3p, mmu-miR-155-5p, mmu-miR-15a-5p, mmu-miR-16-5p, mmu-miR-17-3p, mmu-miR-17-5p, mmu-miR-181a-5p, mmu-miR-182-5p, mmu-miR-188-3p, mmu-miR-188-5p, mmu-miR-1896, mmu-miR-1898, mmu-miR-18a-5p,
mmu-miR-190a-5p, mmu-miR-193a-3p, mmu-miR-193b-3p, mmu-miR-199a-3p, mmu-miR-199a-5p, mmu-miR-19a-3p, mmu-miR-19b-3p, mmu-miR-1b-5p, mmu-miR-200a-3p, mmu-miR-200b-3p, mmu-miR-200c-3p, mmu-miR-203-3p, mmu-miR-205-5p, mmu-miR-208a-5p, mmu-miR-20a-5p, mmu-miR-20b-5p, mmu-miR-210-3p, mmu-miR-2139, mmu-miR-214-3p, mmu-miR-216a-5p, mmu-miR-217-5p, mmu-miR-21a-5p, mmu-miR-223-3p, mmu-miR-23a-3p, mmu-miR-23a-5p,
mmu-miR-24-3p, mmu-miR-26a-5p, mmu-miR-26b-5p, mmu-miR-27a-3p, mmu-miR-290a-3p, mmu-miR-290a-5p, mmu-miR-291a-3p, mmu-miR-291b-3p, mmu-miR-292a-3p, mmu-miR-292a-5p, mmu-miR-294-3p, mmu-miR-295-3p, mmu-miR-297a-5p, mmu-miR-297b-3p, mmu-miR-297b-5p, mmu-miR-297c-5p, mmu-miR-29b-1-5p, mmu-miR-29b-3p, mmu-miR-29c-3p, mmu-miR-301a-3p, mmu-miR-301b-3p, mmu-miR-302a-3p, mmu-miR-302b-3p, mmu-miR-302d-3p, mmu-miR-3057-3p,
mmu-miR-3064-5p, mmu-miR-3068-5p, mmu-miR-3077-3p, mmu-miR-3081-3p, mmu-miR-3082-3p, mmu-miR-3085-3p, mmu-miR-3087-3p, mmu-miR-3088-3p, mmu-miR-3089-5p, mmu-miR-3095-5p, mmu-miR-3097-5p, mmu-miR-30a-5p, mmu-miR-30b-5p, mmu-miR-30c-5p, mmu-miR-30d-5p, mmu-miR-30e-5p, mmu-miR-31-5p, mmu-miR-3102-3p, mmu-miR-3106-5p, mmu-miR-3110-5p, mmu-miR-324-3p, mmu-miR-329-3p, mmu-miR-331-5p, mmu-miR-335-3p, mmu-miR-340-5p,
mmu-miR-342-3p, mmu-miR-342-5p, mmu-miR-344d-3p, mmu-miR-344e-3p, mmu-miR-344f-3p, mmu-miR-3471, mmu-miR-3473a, mmu-miR-3473c, mmu-miR-3475-3p, mmu-miR-34b-5p, mmu-miR-351-5p, mmu-miR-362-3p, mmu-miR-362-5p, mmu-miR-365-3p, mmu-miR-369-3p, mmu-miR-370-3p, mmu-miR-374b-5p, mmu-miR-375-3p, mmu-miR-376b-3p, mmu-miR-376c-3p, mmu-miR-377-3p, mmu-miR-378a-3p, mmu-miR-380-3p, mmu-miR-381-3p, mmu-miR-384-5p,
mmu-miR-3964, mmu-miR-3969, mmu-miR-410-3p, mmu-miR-425-5p, mmu-miR-433-3p, mmu-miR-451a, mmu-miR-465a-5p, mmu-miR-465b-5p, mmu-miR-465c-5p, mmu-miR-466a-3p, mmu-miR-466a-5p, mmu-miR-466b-3p, mmu-miR-466c-3p, mmu-miR-466d-3p, mmu-miR-466d-5p, mmu-miR-466e-3p, mmu-miR-466e-5p, mmu-miR-466f-3p, mmu-miR-466f-5p, mmu-miR-466h-5p, mmu-miR-466i-3p, mmu-miR-466i-5p, mmu-miR-466j, mmu-miR-466k, mmu-miR-466l-3p,
mmu-miR-466l-5p, mmu-miR-466m-3p, mmu-miR-466m-5p, mmu-miR-466n-3p, mmu-miR-466n-5p, mmu-miR-466o-3p, mmu-miR-466p-3p, mmu-miR-466p-5p, mmu-miR-466q, mmu-miR-467a-5p, mmu-miR-467f, mmu-miR-467g, mmu-miR-486a-5p, mmu-miR-489-3p, mmu-miR-494-3p, mmu-miR-495-3p, mmu-miR-499-5p, mmu-miR-5098, mmu-miR-5101, mmu-miR-511-3p, mmu-miR-5114, mmu-miR-5125, mmu-miR-5127, mmu-miR-5133, mmu-miR-539-3p,
mmu-miR-541-5p, mmu-miR-546, mmu-miR-568, mmu-miR-665-3p, mmu-miR-666-3p, mmu-miR-669a-3-3p, mmu-miR-669a-3p, mmu-miR-669b-5p, mmu-miR-669f-3p, mmu-miR-669m-3p, mmu-miR-669m-5p, mmu-miR-669o-3p, mmu-miR-687, mmu-miR-696, mmu-miR-709, mmu-miR-741-3p, mmu-miR-743a-3p, mmu-miR-743b-3p, mmu-miR-758-3p, mmu-miR-7a-5p, mmu-miR-7b-5p, mmu-miR-873a-5p, mmu-miR-875-5p, mmu-miR-877-5p, mmu-miR-878-5p,
mmu-miR-883a-3p, mmu-miR-883a-5p, mmu-miR-883b-3p, mmu-miR-9-5p, mmu-miR-93-5p, mmu-miR-99b-5p

microRNA set: PD-L1 expression and PD-1 checkpoint pathway in cancer
